Organism: Homo sapiens
Source: ChEA3, ARCHS4 co-expression library
Content: the 300 genes whose expression follows the factor's most closely across public RNA-seq samples

Co-expressed genes (300):
LENG8, FBRS, TBC1D28, GTF2IP20, GARIN5B, SPATA31A1, GOLGA6L7, CCDC188, ACTL7B, SF1, FAM187B, ARHGEF1, PRR30, RNF151, KIF2B, RARA, HOMER2P2, CFAP144P1, SPATA31F1, TLE5, PCSK4, GOLGA6D, TMEM259, CAMTA2, SPATA3,
GOLGA6L2, GOLGA6L10, GOLGA6L3P, SPATA31D5P, SPPL2C, CSNK1G2, SPATA31C2, TXNDC2, DNAJB8, H1-7, MAPK8IP3, GOLGA6B, RNF44, GARIN6, SPATA31D1, TBC1D3B, TBC1D3P1, AP2A1, REXO1, LRCH4, GARIN3, TRIM42, TPPP2, GOLGA6L22, PPP1R12C,
ZMIZ2, OR2H1, SUN2, PRM3, TMEM191C, TBC1D3P2, ACTRT2, TBC1D3G, CLASRP, CCDC185, GTF2IP12, CYTH1, GOLGA6L5P, EVX2, SPATA31A3, MLLT6, FMNL1, GARIN1B, GRK2, NPIPB4, SRRM5, TMEM191A, DUSP21, GOLGA2P6, ARHGAP45,
TSSK2, FAM193B, KLF2, SORBS3, RASGRP2, CIC, CABS1, PRM2, MROH5, SPATA31D3, PACS1, UBQLN3, STPG3, LMNTD2, WDTC1, AKNA, ABCA7, CCDC54, TNP1, SMCP, PER1, ZNF646, SPATA31C1, TESK1, CCDC9,
GOLGA6L17P, ODF1, GOLGA6L6, ATXN7L3, TBC1D3F, NLRP1, RERE, ABHD17A, SPANXN5, PBX2, ADAM6, PPP1R2C, SNRNP70, ARHGAP4, LELP1, SPATA31A5, TMC6, PBXIP1, TMCO5B, AKAP4, GARIN4, ACTRT1, SPATA31F2P, ACSBG2, EML3,
CST8, SBNO2, NUP210P1, HOMER2P1, PITPNM1, SLC25A1P3, TMC8, MINK1, IL4R, ZBTB47, HLA-F, PHF2, RNF166, ZMYND15, DENND4B, PPP1R9B, UBL4B, SAP25, OR7E104P, GOLGA6C, CCDC88B, RNASEH1P2, GMIP, BPIFA3, SPOCK2,
GPSM3, STAT6, PFN3, CRTC2, JUND, CCDC196, LMF2, SPZ1, SPATA31E1, PGGHG, ANAPC2, DNAJC4, SYNGAP1, NOP53, OR7E156P, VN1R32P, OGFR, ZNF865, DNM2, PPP1R18, ARAP1, CBX7, SPATA32, PKN1, TMEM191B,
CARMIL2, UBQLNL, ACIN1, KMT2B, DNAJB2, TEPSIN, DCAF15, MED15, CD37, RTP5, TNFRSF14, TNK2, HLA-A, TSSK6, ADGRE5, RASA3, NPIPB6, SF3A2, PARP10, TCIRG1, FNDC8, FAM53B, HDAC10, FSCB, SGSM2,
RAB43, TTLL8, EVL, MED25, YPEL3, NBEAL2, EFHD2, DRICH1, DGKZ, TGFB1, TTC7A, PRSS37, HLA-B, SUN5, ELOA2, IQSEC1, HLA-E, TBC1D10C, KDM2A, RASAL3, ARRB2, ACAP1, GNAI2, H1-9P, CCDC63,
LIMD2, SIPA1, SMKR1, PRM1, MYH7B, ABTB1, HDAC7, TBC1D26, SBF1, GTSF1L, CSK, FAM238B, MYO9B, TYK2, RAPGEF1, CDK11A, GIGYF1, PRKD2, EEIG1, MS4A14, EHBP1L1, TCP11, SMAP2, MIB2, TMEM63B,
WAS, PPP6R1, PDSS1P2, XAB2, KLF13, ZC3H18, MEX3B, ST6GALNAC2, GRK6, ADAM8, ARRDC2, CORO7, CSNK1D, PGK2, ZAP70, ARHGEF18, RIN3, CALR3, TUBGCP6, KIF21B, RXRB, TSSK1B, ARHGAP30, ATG2A, ZSWIM8,
TMEM63A, LRP10, MEF2D, ARHGEF2, ADD1, PLEKHM2, MAP7D1, ENGASE, BRPF3, BCL3, ZBTB4, PNPLA6, SPATA31A6, FBXO39, FGD3, NSUN4, WASH2P, ACTL9, TRABD, SRRM2, CARD11, CTAGE1, TBKBP1, FAM157A, ZBTB7B

Transcription factor: PHF1 (PHD finger protein 1)
